Mps1-IN-2
Homo sapiens, Probes & Drugs

Targets (6):
- GAK (cyclin G associated kinase): biochemical pActivity 6.85
- PLK1 (polo like kinase 1): biochemical pActivity 7.21; cellular pActivity 6.8
- PLK3 (polo like kinase 3): biochemical pActivity 5.8
- PLK4 (polo like kinase 4): biochemical pActivity 5.51
- STK33 (serine/threonine kinase 33): biochemical pActivity 5.3
- TTK (TTK protein kinase): biochemical pActivity 7.92; cellular pActivity 6.8
